# NFIL3 (nuclear factor, interleukin 3 regulated) (part 2 of 3)

Organism: Homo sapiens
Source: TFLink, small- and large-scale evidence

Targets, continued:
PKP3, NOP16, MCCC1, RNF130, ZNF268, PCDHA8, NAB2, ZNF540, COQ4, ZC3H7A, SERTAD3, KDM5C, C1orf105, PPM1J, RUNDC3A, LOC102724560, PPA2, PTPRN, CAB39L, ZNF565, LIG4, ZNF81, ZNF436, SLC39A14, SEZ6,
CCDC171, SLC35E2A, ANXA2, RANBP3, IRF2BP2, JUN, TFDP2, CRYZ, VTA1, TCEA2, USP16, TMEM108, CERT1, FANK1, AKAIN1, SVIP, RPS6KA3, IER3IP1, SEPTIN12, COQ8B, PEBP1, FAM86B1, PTMA, RPTOR, WDR4,
GOLGA2, FANCA, OVOL1, G6PD, FLOT1, TXNIP, RMI1, GLCE, USP53, TIMM9, PPP1R3E, OXR1, SLC25A13, TET3, KBTBD7, GARRE1, AMDHD2, CEPT1, SARM1, MAD2L1BP, BDKRB2, SPATS2L, SRGAP3, HINT2, PACRGL,
TMC7, UGT2B7, MYSM1, CCNC, KDM3B, NME1, OMA1, UNC50, FNIP2, BRD4, IVD, ARHGEF33, ITGA3, TRAM2, POLR3B, DIDO1, ELP3, ZFX, ATXN7, IDH2, PRKRA, MEF2B, RAP1GAP, MAP3K11, SNRNP25,
KCTD19, CNNM4, DDX42, LDHD, ZNF549, VPS33A, FBN3, PIGM, ABLIM1, TNFRSF10D, BCAS3, LINGO1, TMEM101, PFKL, SERPINA1, ASNS, SLC28A1, ZFP30, SEMA4C, MAML2, SAA4, ATP6V0D1, AMMECR1L, SPNS1, PHKA2,
NECAP1, ITGB4, NSRP1, TSPYL1, BRAP, CPSF6, LONP1, HTR5A, ATG7, CYP8B1, ADPGK, CLIC3, PSMD11, SERTAD2, RBMS1, AIFM1, CPB2, TIMM8B, NFE2L2, THEM6, SLC25A12, LRP2BP, MFN1, KRT23, SAFB2,
PLSCR4, FBXO24, TNRC6B, SLC4A1AP, CCDC25, YAE1, SDCCAG8, NDEL1, TRPM4, DLEU1, TMEM127, MCOLN1, NDUFAB1, MEGF11, TCEA1, ASCC2, TMEM106B, SDHAF1, PCID2, RPL7A, ZNF529, TPRA1, ARF1, LRRC27, UBE2D1,
TAF9, ISOC1, AURKA, PPP4R2, MPHOSPH8, SSX2IP, CENPB, RGS5, LFNG, TMBIM6, ZNF219, HSPA8, USH1G, C1orf210, COPS2, PGRMC2, RUFY3, ID2, ZNF599, SCLT1, DSN1, SOX14, ZNF668, GCLM, WAC,
SHOC1, KARS1, BRSK2, NIBAN2, CDK2AP2, GPX4, ATRIP, TAX1BP1, NUDT9, VCPKMT, VPS39, RUSC2, POLR2K, FAM177B, GATAD2B, MRPS34, TOMM22, NIBAN3, CDK5RAP2, DRAP1, ADAMTS6, ACSF3, NSUN5, INPP1, IGSF1,
OLFML2B, TMX3, ZNF627, ZHX1-C8orf76, UBE2Z, NPHP1, TAB3, POLR2J, GNA12, UBA3, FKBP14, ZNF276, ERV3-1, SMC2, PRKCZ, RAD21, AFP, NOX5, RANBP10, CSNK2B, CDK19, EXPH5, FAH, SMIM26, HPGD,
ETNK2, ANK2, SH3GL1, SAP30BP, YTHDC1, BFAR, CCR10, SLC16A10, RHBDF2, IRGQ, KDM8, ATXN2L, BEX3, TDRD7, GALK2, SLC1A3, TOGARAM2, SLF2, NSDHL, KDM1A, SPP1, S100PBP, SCRIB, CRYGC, SHARPIN,
NANS, VIRMA, LRP2, PLEKHA6, CLDN7, MTERF4, SOX13, SLC35F5, ABCF1, ZNF571, SLC23A2, SPHK2, SREK1, TRIM41, RHEX, UNC13A, PRIM1, GATD3B, DNAJC19, NXPH3, HDDC2, LGALS8, RNPEPL1, IKBKE, ENTPD8,
ZNF169, PRR3, ALDOC, POM121C, CCDC88C, SOCS6, MBD2, CPOX, APOC3, C16orf46, SNX14, CEP295NL, AVIL, SMIM30, ZNF638, ATL1, KNL1, SMG1, SMPD1, GFM1, NPPC, CNP, TMTC2, PREPL, KIAA1328,
ZBED3, ULK4, UBL7, ZNF202, PPARD, SCD, LAMTOR3, FAM86B2, PLCXD1, ACP2, ZFAND5, DPP3, CCL27, CPD, PDIA6, NARS1, ZBED5, LTV1, VKORC1, MYEF2, FAM169A, MOGS, SNU13, TM9SF4, DDIT4,
SLC5A2, RASL10B, SRF, C5orf15, NDUFA12, ADH6, TBL2, PPFIA3, TACC3, TEFM, LGALS3BP, NOC2L, KDM4D, BAHCC1, KATNBL1, MSMP, GABBR2, AP1G1, GSTO1, HK1, IREB2, HOOK2, MRC2, CLK2, CFAP46,
SMNDC1, ELK3, RPL36, JSRP1, DDT, RPL19, ATAD3A, ZNF788P, ZNF91, MZT2A, ZNF658, S1PR5, NBPF19, HMG20A, SULT2A1, SERPINA6, NHERF1, RRP15, SMARCAD1, MRPL15, FEZ2, NDC80, MAPDA, HM13, MRPL39,
SNAPC1, APOH, STAP2, LEO1, PINK1, UBR4, DNAH14, KAT14, ANKUB1, ZNF567, ITGA2, FADS1, SCAP, GSTA4, OGFOD3, MED26, NR0B2, GTF2A1, DLC1, DPF1, KLHDC4, CDAN1, CEMIP2, ZNF341, CIT,
NSMCE1, MBTD1, WDR87, MYDGF, DQX1, LRRC36, RBM33, HHATL, TIMM10B, PGBD5, RPL7L1, CCDC149, NUCKS1, SMIM29, ALDH1A2, TGIF1, ITGB3BP, ARPC4, RING1, TFRC, SCAF1, LIMK2, SRP54, COX18, PPP1CC,
HIRIP3, FOXN2, USP7, SIRT2, CHCT1, CREBRF, LNX1, PDE6D, KCNH1, EXOC7, IGSF23, UGT1A1, UBXN1, RLIG1, C11orf68, ASS1, PRRG2, ZNF416, KRT18, ANKRD44, SMAD5, KIAA0232, MANBAL, WDR73, OSGIN1,
PSMC1, MRAS, RNF123, USP48, FIBP, SLC36A1, COX16, PUF60, CUL2, ATP6V1A, TARS1, LRRC49, PRELID2, PRKD3, ANP32A, HSD17B2, MRPL48, C1orf74, METTL8, LMF2, CPSF4, LRRC57, NCOR2, ALS2, GMFB,
QSOX2, MAN2A2, PIEZO2, FCHO2, SERPINB8, RPL24, SMG5, CHMP4C, LAPTM4B, DYNC2I1, ACAD10, PRTG, BLOC1S5-TXNDC5, CDKL3, PDSS1, HOMER2, LCK, CLPX, SLX4IP, SEC23IP, SIRT1, PRPF18, SNAPC2, EPM2A, ZNF200,
NAIF1, UBA5, RNF41, GOLGA3, C8orf82, SHKBP1, FKBP2, RPL5, C19orf12, TMEM126A, CAPN10, CTNS, MTMR10, MARCHF4, SHQ1, NDUFAF3, COX20, CHN2, ZNF827, CHPT1, PCDHGB4, TPD52L1, SNRPG, ACTN4, MPHOSPH6,
TSFM, TNNT1, POLR2M, POGZ, BAG6, C4BPB, RNMT, C14orf93, XRN1, NFX1, ZNF3, BRF2, PPA1, HNRNPK, COQ10B, VSNL1, DMGDH, LYPD5, BCL7B, PSMD1, SNRPB, ZBTB40, VPS9D1, CASTOR3P, EREG,
ACOT9, PSMB7, EIF3B, ATP6V0A1, NMT1, PSMB4, SCLY, FOXN3, WASHC4, FASTKD3, SP3, KANSL3, ZC3HC1, PCK1, MSH5, OPA3, FOSL2, CPT2, ESRP1, GDPD2, CWF19L1, ITIH5, CMTM3, ASF1A, HRH3,
ZNF696, NDUFB3, CCDC110, TMEM41A, RMND1, SKP1, PPIA, ATP9B, DHRS7, RPAP1, COL16A1, ZNF117, ZNF248, CPSF3, ATP6V1G2, PLCB1, ANGPTL8, FAM149B1, BCDIN3D, EIF4EBP3, PRKAB2, FAM114A2, CEP70, ALAS1, ECH1,
ALDH7A1, NANOS2, FOSB, SLC4A7, TCF7L2, TBL1XR1, ACOX3, NCOA4, APOC2, DDX46, COMMD8, PEX5, CTNNA1, UBC, AP1G2, UBE2L3, TLN2, PRDX1, FAM219B, HDGFL3, CTHRC1, NIPBL, STK4, PFKFB3, CPE,
NIPAL3, PRNP, TRIAP1, STK3, PSEN1, PHB1, TMEM43, MLLT3, SMAD6, POU6F2, SEH1L, MDM2, LSM12, C1D, YPEL2, RAB4A, POLRMT, ZNF584, CENPW, ZSCAN12, TMED2, PALM2AKAP2, ZNF490, TICRR, FAM161B,
ENC1, HSPA13, ALPK2, CCDC106, KMT5A, ZBBX, PGD, ZFP82, AAR2, BEND6, RPL41, ZNF862, EXO5, STRN4, EVL, PRPS1, CD22, HCFC1R1, ANAPC11, MAST3, MEIOB, ARHGAP22, CTDP1, SLC38A6, SPSB3,
ZFAND2B, C1GALT1, LRMDA, LDAH, ANAPC7, SECISBP2L, BUB1, SVOP, PAXBP1, RSU1, OGA, AP5S1, AQP10, SSR4, APOA5, TAF1, ADGRG3, TSSK3, LGALS1, UBE2K, EEIG2, POGLUT1, SBNO1, AIRIM, SMURF2,
ADSS1, DDHD1, KLHL27, GATC, ARSF, GALNT13, NUP133, FAAH2, MATCAP1, HPN, SELENOH, IL4R, EIF3F, CCNH, MEF2A, UQCR11, CCDC186, EEF1AKMT2, ARHGAP23, MYBL1, SNX10, AXIN1, SPG21, ADAT2, LSM11,
BAIAP2, RAB11FIP3, TAB1, SPTLC2, GALNT4, GON4L, ZNF33B, RFC3, DDX31, ACAD9, MOB4, TMEM139, TRIM31, HSD17B14, CRLS1, ABL1, RP9, CUL7, TRAPPC2B, NECAP2, WBP2, CDRT4, USP18, PROS1, CRK,
AADAC, C3orf38, SUGT1, N4BP2L1, CAB39, ANP32B, FAHD2A, TEX10, GIN1, AGBL5, NTHL1, ARRDC4, CD19, DZANK1, S100A11, PSMD4, R3HCC1, CEBPD, HMGA1, PEAK1, EGLN2, EPRS1, ZNF587B, ESCO2, NDUFA9,
ZNF223, TMEM184A, CLK1, LOC102724594, CYP2R1, INTS1, LMTK1, ENTPD6, FKBPL, GINS1, ETNK1, LPP, GATM, FUZ, MRPL33, SLC39A4, CACUL1, PFN2, RIOK2, ERCC5, RXRB, PHC3, SSH2, ARID1B, MUS81,
FAM193A, ACOX1, MACF1, TMEM198, PPP6R3, PLEKHG2, SYNGR4, ATP8B3, PPP2R2A, NOL12, LTAP1, MKS1, GLI1, STX10, PRM3, ANKRD29, TMEM102, APP, FZD4, CCND1, GOLPH3L, KIF5A, FBXO7, GHR, USO1,
NR2C2, ADGRA3, SELENOT, PRUNE2, CDK3, VCF1, REEP5, GLMP, FGG, LRRC61, MAF, APLF, UBFD1, SULT1E1, PPP4C, MPV17, ELOVL6, ARID2, AK6, STAT6, DSTN, AGMAT, BAP1, SNRNP35, ACSL4,
AFF4, NSG2, HEBP1, ESRRA, REN, ABRAXAS2, CSNK1G3, DCBLD2, MFSD6, RACK1, PTCD1, CDK10, SENP8, ZC3H12C, USP28, C4orf46, SPAG9, CCDC198, LRRC58, IP6K2, DOC2A, PRPF40A, LRPPRC, KIAA1671, TPGS1,
COPS8, CCT4, PCIF1, HNRNPA1, GTF3C4, ZNF266, ATAT1, MAP3K9, SLC19A2, MAMDC2, RGL2, DAGLA, SRSF5, SLC27A5, STOML1, MCTS1, PACSIN3, EPOR, AFAP1L1, LLGL2, PEX14, POLD4, SEC14L3, MED24, RBM18,
RWDD2B, TMPRSS6, XPO6, MMP15, TAF15, GPANK1, PNRC1, RCAN1, SH2B1, NUDT7, BORCS5, RBP4, SLC60A2, KCNJ9, OGFR, EFCAB14, ACACA, ACOT2, TAF4, TOM1L2, PLEKHB1, MAP4K1, ZNF527, GPNMB, OR10G8,
RAD52, RAB5C, OLFM1, PPP1R3G, AKR1C1, ATF7IP2, DNASE1, NOA1, TLK1, LARS2, MRPL2, SNX8, IGF1R, KPNA7, TMT1A, ADCY4, VPS37A, TIAL1, RMDN2, HPS3, CAPZA2, MED22, DENND2C, CASZ1, UHRF2,
RAB7A, ENOSF1, NTNG1, CCL15, AHI1, KNSTRN, NFIL3, CORO7-PAM16, CERS6, IQSEC1, ZNHIT1, AMIGO1, GGACT, ACBD4, FBXL9P, BCAP31, SAXO5, MYC, MCF2L2, NSMCE3, DDX27, STAT1, COX15, RBX1, CUL4A,
ALB, FBXO34, TMF1, TSPAN8, ST8SIA1, MLYCD, TAB2, GPCPD1, USP19, NELFE, UBR1, GATAD1, RB1, DYRK2, ARHGEF19, ZNF799, HSD17B8, CHORDC1, MOB1B, CNIH1, IFFO1, ERI2, MAML3, SFN, TMEM8B,
DST, AIFM2, TEX11, CHID1, FGFBP3, RASSF7, UQCC1, FANCI, OMG, ZNG1A, H1-10, DCK, DUS1L, CDKN3, TOP3A, MED12L, TGM4, PNPLA4, EXOC5, HILPDA, AHSG, RPL34, PPP1R12A, JMJD4, SPRY4,
IKZF5, SIRAL2, GPKOW, KCTD5, CCR1, NXF1, XBP1, TANK, CHURC1-FNTB, ZNF280C, NDUFB5, FBXO44, MTRES1, RBM8A, CD302, SLC51A, PPP1R21, IGFL4, ISY1, NBR1, RPL13A, MED29, MRPS33, AMN1, ADCY10,
PGK1, ZFP69B, TRIP11, PLEKHH2, PPP2R2D, NDUFC2, DLGAP5, ANKRD16, SCN4B, COPB1, SLC35B1, MARS2, STMND1, RHEB, ZDHHC14, PNPLA8, MED23, TLR3, NEK6, WDR31, FAHD1, CATSPERG, DET1, UGT2B4, PSMB10,
SDAD1, CLK3, NINL, COX11, POM121L2, ZSCAN22, GFAP, FUNDC2, CIPC, ZNF629, IPO11, TTC21B, HSD11B2, COG7, ASXL2, HGFAC, LTN1, HRCT1, NSL1, LRBA, STXBP3, DAXX, ZNF585A, SNRNP27, BPTF,
NUF2, CEP164, ZNF263, TTC39A, PCYT2, AUNIP, SC5D, PCGF5, MGAT5, TFF1, TMED1, GOLIM4, GGA3, TTL, ETFBKMT, ARL8B, LYST, AMPD3, ENKUR, MPRIP, MZT1, HEXIM1, OR2F2, DEFB1, RIBC1,
CNGA1, FIZ1, ATP5F1B, RPS7, BET1, TGFBR1, ATP7A, SUSD3, NUP98, TLE6, SPIRE1, KRAS, CDC42EP1, RPL36A, PWP1, PRPSAP1, PLOD3, PDS5A, CCNT2, PHLDB1, C6, CCDC32, MAP3K13, IGF2BP2, DLG3,
P2RY8, UBE2Q1, TRMT112, DPP4, DNMT3A, TMEM50B, TMEM230, IFIT2, KRTAP10-4, MRPL27, ISLR2, GNAI3, MED4, NOL7, SUPT3H, LRSAM1, SLC36A4, SLC25A20, GDPGP1, TLL2, SMYD4, DPY19L1, GALM, GAST, ARGLU1,
PTGFRN, NIPAL1, TRPC4AP, SQSTM1, SEC22C, GRK2, FAM228B, CA11, BNIP1, ANKS1A, UROD, MRPS18C, NMD3, CYP4A11, NHP2, ZBTB12, EPS8L2, RAD54B, ARHGEF28, GPR137C, MIOX, NELFCD, PCMT1, LCLAT1, ZFYVE9,
HCAR2, CELSR1, RIF1, NR1D2, PRODH2, VDAC1, ZNF775, CACNA1D, RPLP1, COQ10A, PIP4P2, POLR3E, SPATA31G1, ANKRD6, CHP1, C5orf24, TCF7L1, BNC2, COX4I1, ZNF839, SYS1, CNOT2, IST1, HOMER3, FANCC,
BPNT1, TRMT61B, PBX2, LRRC71, CCDC47, PEX12, NKTR, ZNF562, RNF139, SMC4, SSRP1, LIN28B, ELL3, NUPR1, PRDX4, PLXNB1, RAB3GAP1, BPNT2, KCTD3, NOC3L, MGAT2, AHCYL1, AGO3, KDM5B, RAB31,
H2AC14, SNRPC, NDUFS4, STK35, TINAG, MRPS21, SNAI2, RNF31, RAB33B, VPS51, PPM1A, UTP4, METTL4, HOXA4, ORC6, RNASEH1, PUS1, NUP188, GALNT9, EXOSC2, CFI, NBAS, SULT1C4, ACTN1, MAP4,
TMBIM4, DPH7, ELP1, KIF16B, OXCT1, MYD88, ZGRF1, PLEKHA8, MISFA, CAPG, FMNL3, NELFA, WDR74, NDUFAF1, LONP2, GRK5, PSMD14, CFAP74, CALR3, ZSCAN16, DCTD, ZNHIT3, ENTPD5, HSPA1A, GLRB,
SEC24B, EIF2B3, SLC4A5, ZCWPW2, LAMB4, ZKSCAN1, HNRNPA3, INTS12, TYMS, HMBS, TBC1D23, ATF7IP, TMEM144, DMAP1, TK1, C12orf57, TSPAN31, CHTF8, VPS29, PRRT1B, ORM1, C5, UQCRQ, PPM1B, TUBA8,
BICD2, FASTKD2, SDR39U1, SMYD5, NFYA, CTDSPL2, GLOD4, RAC1, RILP, NME2, WDR70, SIPA1L3, TRIM46, TTC39C, RPL26L1, SH2B3, ARHGAP27, EPHA2, NKX6-3, DUSP1, CDC25A, MVB12B, NAB1, TMT1B, TRAF7,
DPY19L3, XPOT, EPG5, SIAH1, THUMPD1, TUBGCP3, PECAM1, SLC20A1, SLC25A4, SLC2A2, CAGE1, BTG1, SERPINA11, EEF1A1, GCN1, ERGIC2, KCNQ2, KCTD6, ANGEL1, LHX6, AUP1, H2BC15, NFKBIB, RER1, HNRNPL,
ACSL5, TUBA1C, PCDHA7, ZNF398, CYP19A1, ACTR1B, PLEKHM3, MRPL40, HAVCR1, RAP2B, ZFHX2, CCDC163, ATG9A, NHSL1, GSPT1, CCER1, MYH10, KPNA3, NKPD1, NEDD4L, OSBPL10, WDR46, PPARGC1B, MPP2, TMBIM1,
SEC62, GSX1, TNPO1, HP, ARHGAP18, TNFRSF1A, PFKM, ENO3, SH3TC1, PARS2, STK32C, SMARCAL1, PIGH, PIWIL2, CCL15-CCL14, ACSF2, GTPBP4, CYP4X1, LEPR, ABCB10, ITFG1, POMT2, MOGAT2, ETFA, NDUFS7,
CEP95, C1orf53, PMM1, PPP1R3C, ATP11B, TMEM214, YKT6, NCSTN, SLC35B4, NPM3, LSG1, HSD3B7, FIGN, EXD3, STUM, INSIG2, USP11, FTSJ1, WFS1, KIAA0319, WDR81, GRAMD4, KRABD2, CAP2, MFAP4,
ZNF808, CASP2, PRR5, STX7, RABGAP1, PGAM5, TWNK, DDX51, SKA3, PKN2, HS1BP3, DEPP1, SERPINA5, SLC39A10, ZKSCAN5, TTC6, SSUH2, NOP58, GMNN, GHITM, UXT, MYL6B, FERMT3, ELOF1, PCNP,
MGST2, SLC22A25, DLG2, NECTIN2, LSAMP, ANKRD53, DDX19B, CUL4B, VMP1, NCAPG2, PCBP4, AK5, SRSF3, CEP76, CCDC191, FZD9, RUNX1, PAQR7, ERGIC1, PHF8, CLNS1A, LRRTM3, ATP9A, VPS28, GMDS,
ARAP1, LMAN1L, PTTG1IP, RECQL5, CTU2, MRPL20, KAT7, PKIG, DTX3L, PDS5B, ZC3HAV1, ZBTB43, RPL9, CDNF, ZNF879, ZNF572, LCAT, NRDC, FITM1, EPC1, RHBG, KCNC3, STK10, MTHFS, TM2D3,
PTRH2, SYDE2, RELA, KSR1, NEU4, NAA60, IMPA1, B4GALT4, ATP6V1G2-DDX39B, BHLHA15, CCDC57, IRS1, USP25, NUP214, CAMLG, PPP2CB, RNF138, CDHR2, PGP, STRAP, SLC7A7, TMEM14C, SNX25, FANCD2, KAT2A,
CORO1B, PLCG2, SCG2, CXXC1, LMNTD2, INTS4, DPM1, ATP5MC3, PRSS27, MTG2, MTRR, RGS3, RDH11, RUSF1, IRF2, SCFD1, NEK7, ARHGEF37, TGFBI, FBXO46, TBX6, IRF9, MRPS14, C5orf34, ZBED8L,
ALG13, DNAJC10, TFB2M, GDI2, TSPYL2, FLRT3, CEP15, ZFAND4, CDK13, YARS1, TP53, ZFC3H1, CCDC85A, CLIC4, TBC1D9, BECN1, PHF11, RECQL4, CTNNBIP1, SLC25A25, ELOVL1, SERINC3, NOL4L, LRRC8D, AP3M2,
EXTL3, YWHAZ, MRPL22, DCHS2, MRPL4, SERPINB1, PRKAA1, CDC42, CHMP1A, SCRN2, TRIM35, HEG1, GOLGA8M, NGRN, RPL39, KRR1, TGIF2, MRPS16, GLIS2, PPIG, BMPR1A, APOBEC3C, VAPA, CSRP2, KPNB1,
ZNF142, ATPAF2, EME1, DNASE2, NFKB1, CEP112, RIPOR2, LSM10, ACKR2, SMO, UCN2, CKAP5, TMEM25, IFI6, GOLGA5, BCL2L14, USP9Y, OTUD4, CEP290, SHB, ZNF146, AKNA, C17orf75, IFRD1, STX12,
PEX1, APOL6, KBTBD2, BPHL, CDK2AP1, UTP14A, MIA3, FBXO22, ANKRD37, KHDRBS3, NCOA5, RAB9A, PCBD2, ARL5A, JADE1, DPP8, SERINC5, CYRIB, SSPOP, FIRRM, GNG4, SACM1L, ATP1A1, CWC25, GGA2,
ITGB5, FBXW9, CLDND2, DNAH7, CATSPERB, MELK, NUP205, ECHDC1, MZT2B, MAPK8IP3, PTGR2, CBFA2T2, PKLR, BZW2, OSBPL6, HDAC11, CCDC59, YPEL5, MARCHF3, NR6A1, ALAD, ACSM1, PLPP6, RASA1, ZNF791,
HGSNAT, TAF3, ZNF646, RPS19BP1, AEBP1, MPPE1, SLC11A1, PDLIM1, SCNM1, COX7C, SLC22A11, RNF103, XRN2, RTKN, CDS2, PECR, RAPGEF6, PPP2R3B, GNPTAB, SLC2A3, SLC1A4, C10orf143, BET1L, HUS1, UQCRB,
RAF1, ATG16L1, SPIN2B, IL34, C19orf48P, PTPN12, ZNF724, TM9SF3, ISG15, TMEM242, HDAC3, DEAF1, SPRED2, KLHL23, SYS1-DBNDD2, RBFOX2, SPSB2, TRNP1, C8orf44, METTL18, YIF1B, SAMD11, NLRC5, IQCB1, DGAT1,
POLQ, NLGN2, SETDB1, TLNRD1, MOSPD3, ZFYVE28, REPS1, IPO7, MAT1A, MPC2, THOC7, OSR2, EXT1, RALB, TCF24, SP5, CST5, YOD1, GPR39, ZFAND1, TM4SF4, EFEMP2, TOX4, TMEM215, TIMM17A,
LRP6, RPS8, LTA4H, C1orf52, NKAIN1, CARINH, COX7A2L, DCAF8, RBSN, CCDC192, ABCC2, MSI2, SPAST, ZNG1C, GPS1, ANKS6, KMT2A, SYMPK, TGM2, PRIMPOL, COX10, S100P, RRP8, CHMP3, IPO4,
PPP2CA, ZBTB11, NTAN1, CT62, TIMCC, ENO2, SRRM5, CCDC187, ERICH5, VPS25, RAB43, DAPK2, ZC3H15, SYNRG, ATP6V0E2, CD63, ARHGAP45, NAA30, PCCA, CENPC, H1-4, CYGB, NDST3, BCL6, SLC36A3,
C1RL, HERPUD2, CYB561A3, PRCC, HSPA5, WWP1, KAAG1, NEK9, TFE3, ZNF781, BCR, ISCA1, KHNYN, H2BC4, KLF6, ROBO3, CD72, AGL, YIPF2, TSNAXIP1, TTC14, STIM1, GPBP1L1, BACE1, SMU1,
HIPK1, SLC2A9, ACAD8, PSMF1, PIKFYVE, KCTD7, TNFSF13, RGN, LRRD1, SPCS2, WBP4, KCNJ11, ERI1, HCAR3, COL9A2, NPDC1, DCP1B, SH3BP4, ANXA4, TM2D2, MMUT, ANKRD13A, TYSND1, CSRNP1, PRR14L,
TMEM82, MYO10, EIPR1, RASGRF1, CCN2, SEMA6A, ZDHHC4, MARCHF7, ODC1, ZNRF2, FCGRT, DIP2B, RSRP1, LEMD1, UQCC4, CYCS, SCN8A, GNS, GPD1, NMRAL1, NR1D1, ALDH1L1, ARX, HS3ST5, CHMP2A,
ENTREP3, CIMIP5, CTR9, LRP3, TCF12, SGMS1, HAGH, ZNF385A, DNM1L, LRRC47, DPY30, GTF3C3, SPRY2, PDLIM5, TMEM259, CDIP1, SHMT2, FAM222B, RASAL2, NUDT16L1, LRRIQ3, PHYH, ATG3, KIF2A, PKD1,
IL17RD, CARD8, ZSCAN25, SLC15A2, CUL9, APOL1, RNF121, IFT80, PCM1, RAI14, SPTB, PPP3CC, RAB11FIP1, HSPA6, TBC1D1, POLA1, THAP12, ZNF451, WAS, FKBP15, HOATZ, ARHGEF1, CGGBP1, GREB1L, PHRF1,
METAP1, PDE12, PDZD7, COMMD5, KMO, CCZ1, MORN1, RNF208, MCFD2, CCDC15, CLBA1, CTSH, E2F4, MRPL41, SDCBP2, CDC6, DEPDC7, ADCY9, CEP55, SLC19A3, ZNF251, LRRC28, FAM8A1, TRBV14, HIGD2A,
HNF4A, INTS5, SAAL1, AMPD2, RNF144B, AMOTL2, RETSAT, TMEM51, NUTM1, PUS7L, CNEP1R1, RHCE, G3BP1, DHRS2, ZNF670-ZNF695, CNPY2, PTPRH, SLC30A5, TMEM170A, MYO9B, CTU1, PPP2R5B, SPEG, CTXN2, TYW3,
OXLD1, HSP90B1, PHLDA1, SLC25A3, ITGA1, SOWAHD, HES1, MBNL1, REXO4, AKTIP, SWAP70, MFAP3, LCA5, MRPL12, PHF20, CRIPT, PIP4P1, PABIR2, NHERF2, ZNF783, PPP1R3D, SUB1, ACADM, UNC45A, SSR2,
SETD5, RPS6KA1, DHRS4L2, ASNSD1, LGR5, CAPN12, EDEM2, SAR1A, RO60, MORN3, RBM39, ZMIZ1, PPP3R1, UTP6, ADPRM, CARD10, C3orf86P, DTD1, C5AR1, SLC16A1, SLC71A2, POLE2, MKLN1, FBXO45, C19orf53,
C1QL4, SEC22B, BIRC6, PRICKLE4, SEL1L, CDKN2AIP, KANSL1L, SECISBP2, RAB37, PPP5D1P, SMARCC2, ESRP2, DNAJC7, SRFBP1, PSMB1, MYOM3, PITPNM3, ABLIM2, DCAF17, CCDC134, INTS9, UMAD1, ZNF593, BBIP1, PCDH9,
PDCD6, ZNF491, ZNF747, DNAJA1, TREX1, PIGC, FAN1, RPL6, RNF113A, VIL1, CREB5, TRIB3, ACY1, CREM, RPS26, KPNA6, BSG, HSDL2, THNSL1, EMX1, RPL36AL, TACO1, SPSB1, SLC13A5, BUB1B,
NAPEPLD, C11orf65, SMIM19, CIRBP, SRSF11, HES4, GORASP1, SH2D4A, POLR3F, MYO19, RGS20, ARK2N, PPP1R8, KHK, ING5, MTF1, BYSL, NDUFS1, SMAD3, UBOX5, LIM2, MRPS27, POLR2I, CRYZL1, NARS2,
TMEM33, BCL2L1, SPON2, BCS1L, WTAP, DNAJC25-GNG10, CREBZF, TRIM50, ZNF250, CUEDC1, MTARC2, RHOJ, ATP5PD, GRAMD2A, AGO1, INCA1, HERPUD1, ETS2, MICU2, PDIK1L, TGOLN2, DCTN1, SIGIRR, EPHA1, CSTPP1,
SLC39A3, NUCB1, SEPTIN8, AHNAK, SUMF1, TLCD3B, THUMPD2, TMEM140, NUDC, CHD8, GPT2, RBM14, SPIN3, SZRD1, TNFAIP3, WDR20, EMC3, L3MBTL1, ZCCHC2, UBALD2, MKRN2OS, PLEKHA1, HEATR5A, AFAP1, ELK4,
HEBP2, HSPA2, LPIN3, RAB2B, IARS1, TIMM44, ZC3H13, HPS4, H2AZ2, RAB8B, ALG1L1P, ADCY7, HIF1A, PIK3R2, EFCAB13, KLHL22, OTOP2, MAF1, DCAF13, TUBB4B, RPE, GPR146, EXOSC9, ST6GALNAC6, SEC22A,
VCAN, EPS8, RPL10, VRK1, MT2A, PRKCE, RARB, ELL, BIRC5, EEF2, ATF7-NPFF, AAK1, FOXO1, SQOR, ASH1L, WDR7, KYAT1, ZC3H11A, ZBTB24, MBD1, HSF4, GLMN, HIF1AN, TTC27, CFAP70,
SATB2, IMMP2L, INHBE, HADHB, IFITM2, PDE9A, ATAD3C, SF3B5, ACVR2A, ALG11, POM121, TPH2, CASKIN2, LRRC9, OTX1, P2RX6, PLEKHG6, TMEM177, OVGP1, C3, EIF3E, KLHL7, TMEM114, RHOT2, CARD16,
VNN3P, SF3A3, PXT1, GAMT, FGD4, GNB1, GMPS, TIGD4, CETN3, SLC35E1, PEG3, PROZ, DCDC2, CCDC28A, ABR, RMI2, FCRLA, PEDS1-UBE2V1, ZCCHC8, CDC37, UNC5B, ZBTB41, AXIN2, MAPKAPK5, RNF19A,
BTK, SERPINA7, VPS35L, LYRM7, CHKA, SNX1, RSBN1, SOX6, ALKBH7, CCP110, MED25, UBE2N, ATP6V0A2, FADD, CFDP1, BORCS7, ADRA1D, TBC1D20, KDM6B, NAA38, CDKL1, SNX5, ASB5, PUM1, NFAT5,
EIF2AK2, SELENOI, SLC9A6, STPG1, STX8, PON1, P3H1, CCDC157, ACSL1, LAP3, VPS13C, TTLL1, GNPTG, CYB5B, TMCC2, TSR3, IL6, NIPAL2, RESF1, ANKRD17, TEN1, GINM1, SSBP2, ERAP2, NHLRC1,
EME2, ATXN2, HACD2, NAIP, C1orf174, POTEF, UBA6, CDCP2, GYS1, APEH, RRS1, GLOD5, TTLL12, HSPH1, SYNJ1, ZNF600, LRP1B, LCORL, HSPB9, MED17, FAM53B, NT5DC2, CNBP, SLC20A2, HECTD1,
ANAPC5, ATP7B, HNF1A, CYB5R4, C19orf44, DCLRE1C, LAPTM4A, CCDC42, PEX11G, RAD1, XPO1, RHBDF1, ISG20L2, ZNF670, HIVEP2, ESCO1, PC, TRADD, EBAG9, CLSTN3, HDDC3, TKT, TMEM79, NBL1, TBC1D15,
ATP6V1E2, DENND5A, TZMP1, LSM4, TRPC7, BUB3, ZNF155, MTSS2, SMPD2, ARL4D, ZNF207, PUM2, FXYD6, PRPF38A, TMEM138, CCT8, ITGB7, ABI3BP, SLC2A4RG, GPR107, BICDL2, TMEM250, VAV3, ZMAT1, FOXP4,
CNN1, DNAAF8, CLCN3, CDADC1, SOX7, MAP4K3, GDF9, PDGFB, MTHFR, CEP250, VAMP8, APOM, AATF, CREB1, BCAP29, ZC3H12A, PNRC2, KAZALD1, ABCC3, UBXN7, CAST, DUSP8, PREP, TOR1A, TRMT10C,
CSNK1E, MED15, AFMID, A1CF, CLIP1, ZNF543, WDR11, ZER1, GALE, ATP6V1B2, FSD1, ZNRF3, RBM24, ZDHHC11, TAF6L, MYBPHL, LOC730098, LANCL1, CLDN6, DOCK6, RPS24, DISC1, DMTF1, PSENEN, FTCD,
SMIM24, ZMYND8, C2CD2, ZNF787, ATP1B1, SMARCA2, ZNF34, WWC1, SREBF1, JMY, DNAJC5, METAP2, TBCB, ARNT, TRMT1, VSIG10, ARHGAP11A, NSMCE4A, SCG5, ZNF611, RPS19, MAPK6, PDE4C, MED16, USP38
